Organism: Homo sapiens
Source: Enrichr library CellMarker 2024
Set type: marker genes of a cell type
Resource: http://bio-bigdata.hrbmu.edu.cn/CellMarker/

Genes (17):
- BCL11B (BCL11 transcription factor B)
- CAMK2A (calcium/calmodulin dependent protein kinase II alpha)
- CNKSR2 (connector enhancer of kinase suppressor of Ras 2)
- ELP4 (elongator acetyltransferase complex subunit 4)
- EOMES (eomesodermin)
- IGFBPL1 (insulin like growth factor binding protein like 1)
- KCNQ3 (potassium voltage-gated channel subfamily Q member 3)
- NCAM1 (neural cell adhesion molecule 1)
- NEUROD1 (neuronal differentiation 1)
- NEUROD2 (neuronal differentiation 2)
- NRGN (neurogranin)
- PHF21A (PHD finger protein 21A)
- RANBP17 (RAN binding protein 17)
- RBFOX1 (RNA binding fox-1 homolog 1)
- SLC17A7 (solute carrier family 17 member 7)
- STMN2 (stathmin 2)
- SYT1 (synaptotagmin 1)

Gene set: Excitatory Neuron Brain Human
